cation transmembrane transport (GO:0098655)
Caenorhabditis elegans, WormEnrichr library GO Biological Process AutoRIF Predicted zscore

Set type: genes predicted for the term from their co-expression with genes already linked to it

Genes (199):
abt-4 abts-3 AC3.5 ace-2 acs-5 act-5 ads-1 adt-2 aldo-1 alh-6 alp-1 ampd-1 apy-1 aqp-7 asb-2 atn-1 avr-15 B0303.11 bar-1 bas-1 bcat-1 C05D12.3 C14H10.3 C18B2.5 C23H3.2
C26B9.5 C26D10.6 C31H5.6 cah-3 cah-5 catp-7 ceh-18 cept-1 clec-56 clh-1 cpna-1 cpz-2 csq-1 ctsa-2 ctsa-3.1 dct-6 dec-7 dgk-5 dhcr-24 dpf-1 dsc-4 egl-8 enpp-1 exc-15 F07A11.4
F09B12.3 F16F9.4 F21D12.3 F21D5.3 F45D3.2 F47G3.1 F49E2.2 F56F10.1 famk-1 far-8 fard-1 fbl-1 fbxl-4 fut-8 gas-1 gba-1 gbb-2 gcp-2.1 gcst-1 gcy-28 gldc-1 glt-1 glt-4 got-1.2 gta-1
gtl-1 gyg-1 H14N18.4 H43E16.1 haf-4 haf-9 hir-1 hmit-1.3 hpo-34 hrg-11.3 idhg-2 ifa-1 ifb-1 ifb-2 ifd-1 inx-16 ipgm-1 itx-1 K11D9.3 kcc-1 kcc-2 kin-1 kin-2 klf-1 klp-4
kola-5 lec-3 lev-10 lev-11 lim-9 lin-18 mans-2 math-26 mca-2 mca-3 mct-3 mct-4 mlc-1 mrp-1 mua-6 ncr-1 ncs-2 ncx-1 ncx-2 nep-11 nep-17 nep-2 nep-22 nhl-1 nhx-2
nhx-8 nkb-3 npr-28 nrfl-1 pcp-1 pcp-2 pcp-3 pcp-4 pde-4 pde-6 pept-3 pes-7 pfk-1.1 pgp-12 pgp-3 pho-1 plc-1 pqn-35 prdh-1 ptr-14 ptr-21 ptr-24 pxn-1 R07E3.1 R09H10.5
rhr-1 rskn-2 saeg-1 scav-1 slc-36.2 slo-2 sma-5 smp-2 snf-3 spig-11 spin-1 sptl-2 srlf-32 strt-10 sulp-7 T08B1.1 T16G12.1 T19D12.1 T19D12.6 T21C9.6 tax-6 tba-4 tdo-2 tom-1 tpa-1
trak-1 tre-3 tyr-6 ucr-2.2 ugt-17 ugt-58 unc-13 vha-11 vha-15 vha-16 vha-20 vha-5 vha-6 xdh-1 Y16B4A.2 Y32F6A.4 Y43C5A.2 Y47G6A.19 Y54F10AM.8 ZC434.9 zipt-2.1 ZK121.2 ZK1321.4 zyx-1
